# mitotic nuclear membrane microtubule tethering complex

Organism: Saccharomyces cerevisiae S288C
Source: Gene Ontology annotations
Aspect: cellular component
Evidence codes: IPI physical interaction

A protein complex capable of interacting with the spindle pole body and the nuclear envelope, in order to embed the spindle pole body in the nuclear envelope at fusion sites of the inner and outer nuclear membrane.

Genes annotated directly (2):
- BBP1 (Bbp1p): part of, IPI PMID:28356353
- MPS2 (Mps2p): part of, IPI PMID:28356353

Identifier: GO:0106084
Synonyms: nuclear membrane mitotic spindle pole body tethering complex
Parent terms: is a nuclear membrane microtubule tethering complex
